# coronary artery calcification

Organism: Homo sapiens
Source: Harmonizome dataset GWASdb SNP-Phenotype Associations
Set type: phenotype
Association: gene-phenotype associations by manual GWAS curation
Measurement: genetic association by data aggregation from genome-wide association and other genetic association studies

Calcification, that is, pathological deposition of calcium salts, affecting the coronary arteries. (Human Phenotype Ontology, HP_0001717)

Genes (57):
CDKN2B-AS1, PLPP3, ZC3HC1, TCF21, ADAMTS7, LPA, HHIPL1, SMARCA4, CNNM2, WDR12, PHACTR1, SMG6, COL4A2, MIA3, ANKS1A, UBE2Z, MRAS, OPTC, PCSK5, POTEA, SH2B3, SUFU, SPRR2B, ACTR1A, STYXL2,
GRID2, TRIB2, SLC68A1, UNC5B, ANKRD36B, PDK4, ASIC2, ILDR2, FOXN3, SLC2A14, SPRR2D, SPRR1B, HGSNAT, CDH13, CDH6, HLCS, UBE2K, ADGRD1, ERBB4, MB, BMPR1B, HOOK3, ARHGAP24, SLIT1, AGXT,
PTPRN2, SMOC1, E2F1, MAB21L4, PPARD, CBFA2T2, FHIT

Link: http://jjwanglab.org/gwasdb/gwasdb2/gwasdb2/go_trait/HP:0001717
